# PHOX2B (paired like homeobox 2B)

Organism: Homo sapiens
Source: ChEA3 tissue library, breast
Content: genes co-expressed with the factor in samples of this tissue

Co-expressed genes (300):
ACTL7B, OR2P1P, OR7A18P, IZUMO1R, DMRTB1, POM121L10P, RP11-20P5.2, NPAP1P6, IMP3P1, CTD-2555K7.3, AC068831.12, RP11-345P4.11, FGFR3P1, DUSP8P2, U51561.1, RP5-998G20.1, CICP7, C10orf62, DPEP3, RPSAP34, ACNATP, SHC1P1, AC114814.2, GNAT1, KRT8P19,
AC093166.2, MTND2P17, GAPDHP45, R3HDM4, RPSAP66, RP4-562J12.1, OR51S1, TMEM17, NYX, PURA, MRPS21P2, PEAK3, AC138035.3, SPMAP1, OR4A4P, ZNF555, CLRN2, ECM1P2, RP1-159M24.1, ADAMTSL1, AC002523.1, OR10H1, GYG1P1, MARK2P17, IL17B,
KRT74, FGF6, LY6L, RP11-963H1.1, SLC4A9, UGT2A2, AC097523.1, BMS1P8, OR2L1P, OR4B1, RP1-169K13.3, DRD3, CAPZA3, RP11-548K12.7, NUS1P3, DMC1, UBBP3, CH507-236L23.5, TAAR2, SPATA31F2P, AC062016.2, SERPINA2, GGTA2P, RPL34P29, SLC25A36P1,
LA16C-60H5.7, RP11-351O2.2, GLUD1P3, RP11-570J4.2, IFNA10, DAGLB, BCAR1P2, POU5F1P6, RP11-420L9.2, AC104131.1, FATE1, AC111200.7, TAS1R2, OR4G4P, LGI3, AC006130.4, LHFPL1, RP11-959I15.1, KRTAP4-5, GLTPD2, IFNLR1, KRT27, RP11-344N17.6, GAPDHP23, RP11-548K12.6,
OR6J1, CST13P, PLPP4, RP11-29B11.5, TMEM229A, RP11-6B19.3, AC006022.4, RP13-672B3.5, NTSR2, GPR83, TNRC18P2, OR1A1, RUFY3, AF238378.7, KRTAP5-5, AQP2, POM121L4P, RP11-417B4.3, HMGB3P7, KRTAP10-3, ASIC2, CICP19, IGHVII-78-1, SLAMF1, ALG1L15P,
ZAN, RP11-424C20.2, MPC1L, TMEM235, REG1B, RP11-810H18.1, CTDP1, AC013399.3, HIGD1AP14, CBFA2T2, RP11-395C3.1, CDNF, RRP7A, RP11-116B19.2, KIR2DL2, LCN9, MAGEA10, AC104308.2, OR2T27, AC005722.4, MAG, RP11-492D6.3, RPL18AP16, NR1H3, RBM8B,
SALL4P6, RP11-457I16.4, DNAJB1P1, OR4A42P, MTCO1P52, SERPINH1P1, IL3, ADAD1, RPSAP15, MRGPRX3, KRTAP4-1, TMEM97P1, GLUD1P2, DENND1C, RP11-1360M22.2, SFPQP1, TEX55, GRAMD4P6, CCN6, DUSP8P1, BPIFB4, MUC17, GAPDHP21, AC010240.3, GLT6D1,
SSTR4, ATOH7, TTBK1, R3HDML, ATP4A, SIGLEC12, PDE4C, GOLGA2P4, RP11-368P15.1, RFKP2, FKBP11, RP11-356C4.6, CD2, PRSS36, CRLF2, PGA5, HMGN1P2, RIBC1, CTC-295J13.3, GAPDHP48, HNRNPA1P39, IGKV2D-18, CACTIN, OR2L2, CAPN14,
OR7A1P, NKX2-3, PTP4A1P3, LIPM, RP11-24M17.5, RP11-404G16.2, OR2A7, RPP25L, ZMYND15, AL022345.10, RP11-335G20.7, OR8G1, AF196972.4, CLUHP3, RP11-267M23.6, NF1P12, VRTN, SSX6P, SNX18P9, KCNT2, SMAD4, AC005336.5, TRIM24, AC009518.2, HLA-J,
DMRTA2, POU2F3, ULBP2, TOMM40L, OPN4, RP13-93L13.2, RP11-791G16.4, CTD-2200P10.1, CCDC12, LL22NC03-80A10.6, MROH7-TTC4, OR7E158P, DEFA5, NKX2-6, FOXP3, SF3B5, SSTR5, RP11-146E13.5, RP13-444K19.1, RP11-409K20.7, CTD-2160D9.1, MYLKP1, MTCO2P9, ZSCAN20, FOXL2,
OR51H2P, ZNF415, OR52B6, MUC22, OR2A5, OR10H2, CSF2RB, ZFYVE21, TRIM49D2, SPATA31E2P, KLF2P1, ERICH4, HSD3BP1, PRR13P3, OR6C2, ZNF274, ZSCAN5B, IMP3, MEP1AP4, KIR2DP1, GKN1, RPSAP40, RASGRP3, CCDC27, EPC1,
POM121L6P, DXO, KRT42P, SLC25A6P1, SLC36A3, KIF4CP, BARHL1, MNX1, KRTAP4-9, ZNF689, RP11-439M15.1, IGHVII-53-1, SETP4, OR1S2, CRYGEP, RP11-1109M24.13, CTBP2P2, ZNF71, DPEP2, CRYGN, RP13-279N23.2, RP3-341D10.1, CHRM2, RP11-556O9.3, HYPK
